# Abnormal circulating properdin concentration

Organism: Homo sapiens
Source: Human Phenotype Ontology gene annotations

Any deviation from the normal concentration of properdin in the blood circulation.

Genes with this phenotype in their diseases (1):
- CFP (complement factor properdin): properdin deficiency, X-linked (OMIM:312060)

Identifier: HP:0031300
Synonyms: Abnormal properdin level
Parent terms: is a Abnormal circulating beta globulin concentration
